Gly-tRNA(Ala) deacylase activity
Schizosaccharomyces pombe, Gene Ontology annotations

Catalysis of the reaction: glycyl-tRNA(Ala) + H2O = tRNA(Ala) + glycine + H+.

Identifier: GO:0106026
Parent terms: is a aminoacyl-tRNA deacylase activity
Aspect: molecular function
Evidence codes: IEA electronic annotation; ISS sequence or structural similarity

Genes annotated directly (1):
- dtd1 (D-Tyr-tRNA deacylase): enables, ISS; IEA
